# pyruvate decarboxylation to acetyl-CoA

Organism: Pseudomonas aeruginosa PAO1
Source: Gene Ontology annotations
Aspect: biological process
Evidence codes: IBA biological aspect of ancestor

The chemical reactions and pathways resulting in the formation of acetyl-CoA from pyruvate.  In most organisms, this pathway links glycolysis to the TCA cycle, by a series of three reactions carried out by a multisubunit complex called the 'pyruvate dehydrogenase complex', even though pyruvate dehydrogenase activity describes only one of those reactions. The combination of the three reactions can be summarized as: pyruvate + coenzyme A + NAD+ -> acetyl-CoA + CO2 + NADH.

Genes annotated directly (3):
- PA3417 (pyruvate dehydrogenase E1 component subunit alpha): involved in, IBA
- aceF (dihydrolipoamide acetyltransferase): involved in, IBA
- PA4150 (dehydrogenase E1 component): involved in, IBA

Identifier: GO:0006086
Synonyms: acetyl-CoA anabolism from pyruvate; acetyl-CoA biosynthetic process from pyruvate; acetyl-CoA formation from pyruvate; acetyl-CoA synthesis from pyruvate; oxidative decarboxylation of pyruvate; pyruvate dehydrogenase pathway
Parent terms: is a acetyl-CoA biosynthetic process; is a pyruvate metabolic process; part of aerobic respiration
